Organism: Homo sapiens
Source: ChEA3 tissue library, adipose
Content: genes co-expressed with the factor in samples of this tissue

Co-expressed genes (300):
SCRIB CAPN15 ARHGDIA HGS SLC75A1 TCF3 ZNF628 GNA11 BCAR1 DVL1 ARHGEF18 SSBP4 TRABD INTS1 TELO2 PTBP1 CACTIN CSNK1G2 ADAT3 SYDE1 SF3A2 RAVER1 RNH1 ZDHHC8 ZNF579
KHSRP CDC42EP1 AXIN1 ARFGAP1 SIRT6 UPF1 TRMT61A CTDP1 BTBD2 MTA1 PIP5K1C AP3D1 SCAF1 E4F1 MLLT1 ARHGAP39 CLCN7 NDOR1 ZC3H3 MED25 DGCR2 STRN4 UBALD1 PAK4 SNAPC4
CAPN1 FZR1 HOMER3 ZNF865 RABEP2 FAAP100 TSC22D4 SCAMP4 U2AF2 VARS1 MIB2 CHMP1A ATP13A2 IRF2BP1 SIX5 AJM1 RAB11FIP3 SDF4 DAPK3 MAP1S LMF2 LRFN4 MYBBP1A SPATA2L RFNG
GMEB2 GPAA1 TRIM28 WIZ CHERP FBXL8 TMUB1 IDUA CARM1 PIGQ RBM42 CORO1B RABL6 TMEM250 MOGS RAI1 PPP1R37 OSBPL5 UBE2J2 PHRF1 KLHL17 GAK CTB-50L17.10 CTBP1 IRAK1
ABHD16B RBM10 ATP13A1 C1orf159 SLC39A13 SH3GL1 ARSA YIPF2 EMD NELFB TOLLIP PLCB3 MPG NELFA PPP6R1 SLC38A10 LMAN2 MEN1 DOHH CPSF1 RNF126 INPPL1 ZNF668 SCYL1 CENPB
DNAAF5 MYPOP ERF ZFPM1 MBD3 LZTS2 TMEM115 MICALL2 FBXL19 ABHD17A CPTP MAP2K2 NR1H2 NSMF TBL3 ZNF408 ZNF787 DHX37 MAP3K10 MIF PFKL SGTA CANT1 ATG4B NACC1
EDC4 FKRP ZNF768 CEP170B RP11-5A19.5 GNB2 HM13 POLRMT CHMP6 TEKTIP1 KIAA2013 SMPD4 LRP10 FLII TAF6 PPP5C RELA COLGALT1 PUF60 GPSM1 AKT1S1 POFUT2 TM9SF1 LEMD2 RALY
DHX34 RHBDF1 PLXNB2 FURIN PTDSS2 RARA FBRS MGAT4B ZNF282 INTS11 GATAD2A DMWD COMT RP11-958N24.1 KLF16 KLC2 DOT1L GRAMD1A PLOD3 P4HB PRR22 RHOT2 RP4-583P15.15 WDR5 ATAD3B
ZYX ZGPAT VAV2 MRTFA ZNF319 IKBKG TMEM240 ASB6 CUEDC1 PRSS53 TICAM1 ACD TMEM259 SLC52A2 ZNF512B VASN CABIN1 MEX3D PCNX3 SCARF2 WDR81 CBX4 PGAP6 GIPC1 ZBTB17
PELP1 RBCK1 SGSM3 ARFRP1 RRBP1 SPRN WDR24 AP5Z1 SPATC1L CTU1 ORAI1 LIME1 DDA1 RPUSD1 METRNL AGAP3 C1QTNF12 STK11 TNRC18 ARMC5 TRAF7 TGFB1I1 A4GALT SRC HDAC10
SELENOM AP2A1 UBXN6 LRWD1 GALK1 IER5L PRKCSH PLXNA3 HSPB1 ARPC1B EVA1B GTPBP6 HSPBP1 RAB11FIP5 CAD PIAS4 FLYWCH1 GNB1L NLGN2 NOC4L SLC67A1 NAB2 SBF1 MAFK ZC3H7B
TMEM184B KDM4B TMEM256-PLSCR3 FAM53A CDR2L RPS6KA4 PRKAR1B EPS8L2 BAHCC1 RFX1 JOSD2 POLD1 HNRNPA0 AGRN MAMDC4 TIGD5 CAVIN3 NECTIN2 SLC35A2 PAXX RAB11B GAS2L1 EVI5L LRRC14 SACK1H

Transcription factor: ZNF598 (zinc finger protein 598, E3 ubiquitin ligase)
